Organism: Homo sapiens
Source: miEAA, miRWalk GO mature

microRNAs (5):
- hsa-miR-204-5p
- hsa-miR-324-3p
- hsa-miR-484
- hsa-miR-615-3p
- hsa-miR-760

microRNA set: GO0003836 beta galactoside cmp alpha 2 3 sialyltransferase activity
